Set: PMC10131295-CTM2-13-e1235-s006.xls-Up- And Down-Regulated genes-Table S5 Differentially Expressed Genes In RNA-seq Assay
Species: Homo sapiens
Database: Enrichr library Rummagene signatures
Study: PMC10131295
Set type: gene sets mined from supplementary tables of open-access papers
Resource: https://rummagene.com/

Labelled up (526):
A4GALT, AAMDC, AASS, ABCA2, ABCB1, ABCC5, ABCG2, ABHD11, ABHD2, ABL2, ABR, ABTB1, ACACA, ACACB, ACADSB, ACAP2, ACBD5, ACBD7, ACCS, ACKR3, ACKR4, ACVR2B, ADAM11, ADAM22, ADAM33,
ADAMTS10, ADAMTS16, ADAMTS6, ADAMTS8, ADAMTSL4, ADAP2, ADAT3, ADCY5, ADCY6, ADD3, ADGRB2, ADGRG1, ADGRL1, ADGRV1, ADHFE1, ADRM1, ADSS1, AFF4, AGA, AGAP2, AGL, AGPAT4, AHI1, AHNAK, AHNAK2,
AHSA1, AKAP11, AKAP12, AKAP13, AKAP9, AKR1C1, AKR1C2, AKR1C3, AKR1C4, AKT3, ALDH16A1, ALDH6A1, ALDOC, ALG1, ALG10, ALG10B, ALG11, ALG1L2, ALMS1, ALPK3, ALS2, ALS2CL, ALX1, ALYREF, AMDHD1,
AMH, AMIGO3, AMOTL1, ANG, ANGPTL2, ANK3, ANKAR, ANKDD1A, ANKIB1, ANKRA2, ANKRD1, ANKRD11, ANKRD12, ANKRD17, ANKRD26, ANKRD44, ANKRD61, ANO6, ANO7, ANO9, ANXA2R, ANXA8, ANXA8L1, ANXA9, AOC2,
AOC3, APAF1, APC, APLN, APLP1, APLP2, APRT, AQP7, AQP7B, AQP7P3, ARAP2, ARAP3, ARFGEF1, ARFGEF3, ARHGAP11A, ARHGAP20, ARHGAP22, ARHGAP26, ARHGAP30, ARHGAP31, ARHGAP33, ARHGAP42, ARHGAP5, ARHGDIA, ARHGEF10,
ARHGEF12, ARHGEF25, ARHGEF3, ARHGEF37, ARHGEF40, ARHGEF6, ARID3A, ARID4A, ARID5B, ARL10, ARL15, ARMC2, ARMC6, ARMH1, ARMH4, ARNT, ASAH2, ASAP3, ASB14, ASB3, ASH1L, ASNS, ASPG, ASPM, ASXL2,
ATAD2, ATAD3A, ATAD3B, ATAD3C, ATF4, ATG14, ATG2B, ATM, ATOH8, ATP10D, ATP11B, ATP2A3, ATP2B4, ATP2C2, ATP7A, ATP8A1, ATP8B1, ATP8B2, ATP9B, ATRX, ATXN1, AUP1, AVIL, AXIN2, B3GNT3,
B3GNT9, B4GALNT2, BACE2, BAG3, BAIAP3, BAK1, BANF1, BATF3, BAZ2A, BAZ2B, BBC3, BBOF1, BBS10, BBS12, BBX, BCAN, BCAR3, BCKDHA, BCL2L15, BDH2, BDKRB2, BDNF, BDP1, BEND3, BIRC3,
BIRC6, BLOC1S4, BMF, BMPR2, BNIP3, BNIP3L, BOD1, BOD1L1, BOD1L2, BPTF, BRAT1, BRCA2, BRIP1, BRWD1, BRWD3, BSN, BSND, BTAF1, BTBD19, BTBD8, BTG2, BTN2A1, BTN2A2, BTN2A3P, BUB1B-PAK6,
BYSL, C1GALT1C1, C1QBP, C1QTNF1, C1RL, C1S, C2CD4C, C5, CA11, CA9, CACNA1D, CACNA1H, CACNA2D1, CACNG8, CADM1, CALCOCO1, CALCOCO2, CALD1, CAMK1D, CAMK2N1, CAMSAP3, CAPN5, CAPRIN2, CARD9, CARF,
CARMIL2, CARNS1, CASP8AP2, CATSPER2, CBARP, CBFB, CBL, CBX5, CCDC14, CCDC15, CCDC180, CCDC183, CCDC186, CCDC187, CCDC191, CCDC33, CCDC39, CCDC71, CCDC71L, CCDC78, CCDC80, CCDC82, CCDC85B, CCDC86, CCDC88A,
CCDC9B, CCL2, CCN1, CCN2, CCND1, CCNG2, CCNYL1, CCNYL2, CCNYL3, CCR10, CD109, CD19, CD274, CD2AP, CD82, CDA, CDC25A, CDC42BPA, CDC42BPB, CDC42BPG, CDH13, CDH3, CDHR5, CDK18, CDK19,
CDKL1, CDKL5, CDKN1A, CDKN1C, CDKN2A, CDKN2B, CDON, CDSN, CEBPA, CEBPG, CEL, CELSR2, CENPE, CENPF, CENPI, CEP112, CEP126, CEP128, CEP162, CEP170, CEP192, CEP250, CEP290, CEP295, CEP295NL,
CEP350, CEP44, CEP57L1, CEP85L, CERS1, CERS4, CES3, CFAP126, CFAP206, CFAP210, CFAP44, CFAP45, CFAP69, CFAP74, CFB, CFD, CGA, CGN, CHADL, CHCHD10, CHD2, CHD5, CHD6, CHD7, CHD9,
CHFR, CHN2, CHST11, CHST14, CHST15, CHST2, CHST7, CIT, CKAP5, CKMT1A, CKMT1B, CLASP1, CLASP2, CLCN3, CLCNKA, CLCNKB, CLDN1, CLDN18, CLDN7, CLEC2D, CLHC1, CLIP1, CLIP2, CLIP3, CLK1,
CLN6, CLOCK, CLU, CMTM7, CMYA5, CNBP, CNFN, CNGB1, CNOT1, CNTLN, CNTNAP3, CNTNAP3B, CNTNAP3C, CNTRL, COL12A1, COL15A1, COL17A1, COL4A1, COL4A2, COL4A3, COL4A4, COL4A5, COL4A6, COL5A1, COL7A1,
COMP, COPRS, COQ10A, CORO6, COTL1, CPA4, CPLANE1, CPLX1, CPM, CPSF4L, CRABP2, CRB2, CRB3, CREBRF, CREG2, CREM, CRHR1, CRISPLD2, CRTC3, CRYAB, CRYBG3, CSPG4, CSRP1, CT45A1, CT45A10,
CT45A2, CT45A3, CT45A5, CT45A6, CT45A7, CT45A8, CT45A9, CTAGE1, CTAGE15, CTAGE4, CTAGE6, CTAGE8, CTAGE9, CTBS, CTSB, CTSC, CTSL, CTSV, CTTNBP2NL, CUL9, CUX1, CXCR4, CXXC4, CYB5D2, CYB5R5,
CYBRD1, CYLD, CYP24A1, CYP26B1, CYP2U1, CYP3A5, CYTH1, DAAM1, DACH1, DAPK1, DCAF15, DCN, DCST1, DCST2, DCTPP1, DDAH1, DDIT3, DDX17, DDX28, DDX39A, DDX46, DDX56, DDX60, DEGS2, DENND1B,
DENND1C, DENND3, DENND4A, DENND4C, DENND6B, DEPDC5, DEPTOR, DGKA, DGKH, DHRS13, DHTKD1, DHX34, DICER1, DIDO1, DIP2B, DISP1, DKK1, DLG2, DLG4, DLL3, DMXL1, DMXL2, DNAAF19, DNAH7, DNAJB14,
EPOP, FAM174C, GPR75-ASB3, INTS15, JHY, KCTD13, KNL1, LINC02210-CRHR1, MAB21L4, MARCOL, MIA2, MICOS13, NPY4R, NPY4R2, ODAD3, PAK6, PAXX, SAMTOR, SLC6A16, SMIM29, SNX2, SPATA32, SPATA9, TEDC2, TEKTIP1,
UQCC4
